Organism: Mus musculus
Source: Gene Ontology annotations
Aspect: biological process
Evidence codes: IDA direct assay; IEA electronic annotation; ISO sequence orthology

Genes annotated directly (4):
- Cd36 (CD36 molecule): involved in, IDA PMID:20978343
- Lpl (lipoprotein lipase): involved in, IEA; ISO
- Cdh13 (cadherin 13): involved in, IEA; ISO
- App (amyloid beta precursor protein): involved in, ISO

GO term: low-density lipoprotein particle mediated signaling
The series of molecular signals mediated by the detection of low-density lipoprotein particle.
Identifier: GO:0055096
Synonyms: low-density lipoprotein mediated signalling; low-density lipoprotein particle mediated signal transduction; low-density lipoprotein particle-mediated signaling
Parent terms: is a lipoprotein particle mediated signaling; part of cellular response to low-density lipoprotein particle stimulus
